Gene list: Norovirus GIV NTPase
Species: Homo sapiens
Database: Enrichr library Virus-Host PPI P-HIPSTer 2020
Set type: human proteins that interact, or are predicted to interact, with a virus or viral protein
Resource: http://phipster.org/

Genes (21):
- TK1 (thymidine kinase 1)
- BRCA1 (BRCA1 DNA repair associated)
- YWHAE (tyrosine 3-monooxygenase/tryptophan 5-monooxygenase activation protein epsilon)
- YWHAZ (tyrosine 3-monooxygenase/tryptophan 5-monooxygenase activation protein zeta)
- TAP2 (transporter 2, ATP binding cassette subfamily B member)
- PSMC1 (proteasome 26S subunit, ATPase 1)
- BAG3 (BAG cochaperone 3)
- YWHAG (tyrosine 3-monooxygenase/tryptophan 5-monooxygenase activation protein gamma)
- LIG4 (DNA ligase 4)
- SFN (stratifin)
- VCP (valosin containing protein)
- CBX5 (chromobox 5)
- EP300 (EP300 lysine acetyltransferase)
- YWHAB (tyrosine 3-monooxygenase/tryptophan 5-monooxygenase activation protein beta)
- GRB2 (growth factor receptor bound protein 2)
- STAT3 (signal transducer and activator of transcription 3)
- SRC (SRC proto-oncogene, non-receptor tyrosine kinase)
- SIRT1 (sirtuin 1)
- YWHAQ (tyrosine 3-monooxygenase/tryptophan 5-monooxygenase activation protein theta)
- YWHAH (tyrosine 3-monooxygenase/tryptophan 5-monooxygenase activation protein eta)
- STAT1 (signal transducer and activator of transcription 1)
